GO term: ATP:phosphate antiporter activity
Species: Sus scrofa
Database: Gene Ontology annotations
Description: Enables the transfer of ATP from one side of a membrane to the other according to the reaction: ATP(out) + phosphate(in) = ATP(in) + phosphate(out).
Identifier: GO:0140987
Synonyms: ATP:inorganic phosphate antiporter activity; inorganic phosphate:ATP antiporter activity
Parent terms: is a ATP transmembrane transporter activity; is a organophosphate:phosphate antiporter activity
Aspect: molecular function
Evidence codes: IBA biological aspect of ancestor; IEA electronic annotation

Genes annotated directly (3):
- SLC25A23 (solute carrier family 25 member 23): enables, IBA; IEA
- SLC25A41 (solute carrier family 25 member 41): enables, IBA
- SLC25A24 (solute carrier family 25 member 24): enables, IEA
